Organism: Homo sapiens
Source: Harmonizome dataset GO Biological Process Annotations 2015
Set type: biological process

Genes (60):
BAAT, ACACA, PDHA1, DLST, OGDH, ELOVL6, ELOVL2, ACOT8, PDHB, FAR1, NUDT7, SUCLG1, ELOVL5, ELOVL3, GCDH, ACOT4, ACOT2, ACSL1, GPAM, MLYCD, TDO2, HMGCL, SUCLG2, ACSS2, DGAT1,
SUCLA2, GPAT4, ACOT12, AASS, HSD17B12, AADAT, ELOVL1, ACOT9, FAR2, ACSM2A, MCEE, GLYAT, ACACB, ACSM4, ELOVL7, TECR, KYNU, ACOT1, ACLY, PMVK, ACSS1, ACOT7, ELOVL4, ACSL4, MVD,
DGAT2, SLC25A1, HSD17B4, FASN, ACSL5, THEM5, ACSL6, OXSM, MVK, PIPOX

Gene list: acyl-coa metabolic process
The chemical reactions and pathways involving acyl-CoA, any derivative of coenzyme A in which the sulfhydryl group is in thiolester linkage with an acyl group. (Gene Ontology, GO_0006637)
Link: http://amigo.geneontology.org/amigo/term/GO:0006637
